DrugBank Drug Targets
Organism: Homo sapiens
Source: Harmonizome
Sets of proteins targeted by drugs by manual literature curation

## Budesonide
A glucocorticoid steroid having a highly oxygenated pregna-1,4-diene structure. It is used mainly in the treatment of asthma and non-infectious rhinitis and for treatment and prevention of nasal polyposis. (Chemical Entities of Biological Interest Ontology, CHEBI_3207)
Genes: NR3C1

## Ceftazidime
A cephalosporin bearing pyridinium-1-ylmethyl and {[(2Z)-2-(2-amino-1,3-thiazol-4-yl)-2-{[(2-carboxypropan-2-yl)oxy]imino}acetamido groups at positions 3 and 7, respectively, of the cephem skeleton. (Chemical Entities of Biological Interest Ontology, CHEBI_3508)
Genes: SLC15A1, SLC15A2, SLC22A5, SLC22A6

## Riluzole
Genes: ABCG2, CYP1A1, SCN5A, SLC7A11

## Carba-Nicotinamide-Adenine-Dinucleotide
Genes: PARP1

## AL6528
Genes: CA2

## 4-(2-aminoethyl)-2-cyclohexylphenol
Genes: BACE1

## Fluoro-Willardiine
Genes: GRIA2

## KAI-1455
Genes: PRKCE

## Sulfamethazine
Genes: ALB

## Amylotriose
Genes: AMY2B

## Reteplase
Genes: FGA, PLAUR, PLG, SERPINE1

## Amisulpride
Genes: DRD2, DRD3, HTR2A, HTR7

## Mestranol
Genes: ESR1

## Etonogestrel
Genes: CYP3A4, ESR1, PGR

## (4s)-5-Fluoro-L-Leucine
Genes: UBB

## Dihydromorphine
A morphinane alkaloid that has formula C17H21NO3. (Chemical Entities of Biological Interest Ontology, CHEBI_4575)
Genes: OPRD1, OPRK1, OPRM1, POMC, TRIM13

## LI-301
Genes: HTR1A, OPRM1

## Exemestane
A 17-oxo steroid that is androsta-1,4-diene-3,17-dione in which the hydrogens at position 6 are replaced by a double bond to a methylene group. A selective inhibitor of the aromatase (oestrogen synthase) system, it is used in the treatment of advanced breast cancer. (Chemical Entities of Biological Interest Ontology, CHEBI_4953)
Genes: CYP19A1

## 4-[3-(Cyclopentyloxy)-4-Methoxyphenyl]-2-Pyrrolidinone
Genes: PDE4B, PDE4D

## Phenindione
Genes: VKORC1

## Lurasidone
Genes: ADRA2A, ADRA2C, DRD2, HTR1A, HTR2A, HTR7

## Hemi-Babim
Genes: F2, PRSS1

## 5-[2-(1H-pyrrol-1-yl)ethoxy]-1H-indole
Genes: LTA4H

## Triamterene
Genes: CYP1A2, SCNN1A, SCNN1B, SCNN1D, SCNN1G

## MIV-701
Genes: CTSK

## S-(4-BROMOBENZYL)CYSTEINE
Genes: GSTP1

## Miglustat
Genes: UGCG

## Methyldopa
Genes: ADRA2A, COMT, DDC, SLC15A1

## Guanadrel
Genes: SLC6A2

## 1-CHLORO-6-(4-HYDROXYPHENYL)-2-NAPHTHOL
Genes: ESR2, NCOA1

